Organism: Homo sapiens
Source: Harmonizome dataset COMPARTMENTS Text-mining Protein Localization Evidence Scores
Set type: cellular component
Association: protein-cellular component associations from automated text-mining of biomedical literature
Measurement: association by text-mining

Genes (97):
- NLRP3 (NLR family pyrin domain containing 3)
- CARD17P (caspase recruitment domain family member 17, pseudogene)
- MEFV (MEFV innate immunity regulator, pyrin)
- CARD8 (caspase recruitment domain family member 8)
- NLRC4 (NLR family CARD domain containing 4)
- PYCARD (PYD and CARD domain containing)
- NLRP1 (NLR family pyrin domain containing 1)
- AIM2 (absent in melanoma 2)
- IL1B (interleukin 1 beta)
- BCKDHA (branched chain keto acid dehydrogenase E1 subunit alpha)
- TXNIP (thioredoxin interacting protein)
- P2RX7 (purinergic receptor P2X 7)
- IL1RN (interleukin 1 receptor antagonist)
- CTSB (cathepsin B)
- MYD88 (MYD88 innate immune signal transduction adaptor)
- TLR2 (toll like receptor 2)
- IL18 (interleukin 18)
- TLR4 (toll like receptor 4)
- OR2B11 (olfactory receptor family 2 subfamily B member 11)
- IL1R1 (interleukin 1 receptor type 1)
- SYK (spleen associated tyrosine kinase)
- DHX33 (DEAH-box helicase 33)
- NLRP6 (NLR family pyrin domain containing 6)
- LRRC3 (leucine rich repeat containing 3)
- PYDC1 (pyrin domain containing 1)
- CARD9 (caspase recruitment domain family member 9)
- NOD2 (nucleotide binding oligomerization domain containing 2)
- NLRP2 (NLR family pyrin domain containing 2)
- MIR223 (microRNA 223)
- ESX1 (ESX homeobox 1)
- CASP5 (caspase 5)
- TLR9 (toll like receptor 9)
- MLKL (mixed lineage kinase domain like pseudokinase)
- LRRFIP2 (LRR binding FLII interacting protein 2)
- MAVS (mitochondrial antiviral signaling protein)
- NOD1 (nucleotide binding oligomerization domain containing 1)
- CLEC5A (C-type lectin domain containing 5A)
- NSD1 (nuclear receptor binding SET domain protein 1)
- CCL7 (C-C motif chemokine ligand 7)
- HMGB1 (high mobility group box 1)
- GBP5 (guanylate binding protein 5)
- RIGI (RNA sensor RIG-I)
- RIPK3 (receptor interacting serine/threonine kinase 3)
- P2RX4 (purinergic receptor P2X 4)
- NLRP10 (NLR family pyrin domain containing 10)
- TLR6 (toll like receptor 6)
- HCAR1 (hydroxycarboxylic acid receptor 1)
- TREM1 (triggering receptor expressed on myeloid cells 1)
- NLRP12 (NLR family pyrin domain containing 12)
- IAPP (islet amyloid polypeptide)
- TRIM33 (tripartite motif containing 33)
- PANX1 (pannexin 1)
- NAIP (NLR family apoptosis inhibitory protein)
- TLR1 (toll like receptor 1)
- MINDY3 (MINDY lysine 48 deubiquitinase 3)
- MVK (mevalonate kinase)
- NLRP5 (NLR family pyrin domain containing 5)
- CLEC6A (C-type lectin domain containing 6A)
- RIPK1 (receptor interacting serine/threonine kinase 1)
- TLR7 (toll like receptor 7)
- FSTL1 (follistatin like 1)
- DAP (death associated protein)
- TSLP (thymic stromal lymphopoietin)
- CRLF2 (cytokine receptor like factor 2)
- SIRT2 (sirtuin 2)
- SIGIRR (single Ig and TIR domain containing)
- CLEC4E (C-type lectin domain family 4 member E)
- CASP8 (caspase 8)
- NLRP7 (NLR family pyrin domain containing 7)
- IL33R (interleukin 33 receptor)
- IL18BP (interleukin 18 binding protein)
- CXCL1 (C-X-C motif chemokine ligand 1)
- GPRC6A (G protein-coupled receptor class C group 6 member A)
- SLC2A9 (solute carrier family 2 member 9)
- ITGAM (integrin subunit alpha M)
- CTBS (chitobiase)
- TLR8 (toll like receptor 8)
- PSMB8 (proteasome 20S subunit beta 8)
- IRAK1 (interleukin 1 receptor associated kinase 1)
- IL1A (interleukin 1 alpha)
- FAH (fumarylacetoacetate hydrolase)
- TRIB1 (tribbles pseudokinase 1)
- CCL2 (C-C motif chemokine ligand 2)
- CYBB (cytochrome b-245 beta chain)
- ASCC3 (activating signal cointegrator 1 complex subunit 3)
- UMOD (uromodulin)
- PGAM5 (PGAM family member 5, mitochondrial serine/threonine protein phosphatase)
- CD4 (CD4 molecule)
- HMOX1 (heme oxygenase 1)
- S100A8 (S100 calcium binding protein A8)
- POP4 (POP4 ribonuclease P/MRP subunit)
- FFAR4 (free fatty acid receptor 4)
- IL13 (interleukin 13)
- CXCL3 (C-X-C motif chemokine ligand 3)
- CAMP (cathelicidin antimicrobial peptide)
- DICER1 (dicer 1, ribonuclease III)
- IKBKE (inhibitor of nuclear factor kappa B kinase subunit epsilon)

Gene set: nlrp3 inflammasome complex
A protein complex that consists of three components, NLRP3 (NALP3), PYCARD and caspase-1. It is activated upon exposure to whole pathogens, as well as a number of structurally diverse pathogen- and danger-associated molecular patterns (PAMPs and DAMPs) and environmental irritants. Whole pathogens demonstrated to activate the NLRP3 inflammasome complex include the fungi Candida albicans and Saccharomyces cerevisiae, bacteria that produce pore-forming toxins, including Listeria monocytogenes and Staphylococcus aureus, and viruses such as Sendai virus, adenovirus, and influenza virus. (Gene Ontology, GO_0072559)
